GO term: cellular response to oxygen levels
Species: Escherichia coli K-12
Database: Gene Ontology annotations
Description: Any process that results in a change in state or activity of a cell (in terms of movement, secretion, enzyme production, gene expression, etc.) as a result of a stimulus reflecting the presence, absence, or concentration of oxygen.
Identifier: GO:0071453
Parent terms: is a response to oxygen levels; is a cellular response to chemical stimulus
Child terms with annotated genes: cellular response to decreased oxygen levels (3)
Aspect: biological process
Evidence codes: IBA biological aspect of ancestor

Genes annotated directly (2):
- ybdN (putative PAPS reductase/DUF3440 domain-containing protein YbdN): involved in, IBA
- ybdM (ParB-like nuclease domain-containing protein YbdM): involved in, IBA

Further genes annotated to more specific terms (3):
cydH, pdeF, appA
